Organism: Homo sapiens
Source: Gene Ontology annotations
Aspect: biological process
Evidence codes: IDA direct assay; IMP mutant phenotype

Genes annotated directly (3):
- MIR30D (microRNA 30d): acts upstream of, IDA (part of regulation of membrane repolarization; occurs in regular atrial cardiac myocyte) PMID:27180889
- MIR26A1 (microRNA 26a-1): acts upstream of, IMP (occurs in regular ventricular cardiac myocyte) PMID:23543060
- MIR103A1 (microRNA 103a-1): acts upstream of, IDA (has input KCNH2) PMID:27558843

GO term: negative regulation of potassium ion import across plasma membrane
Any process that stops, prevents or reduces the frequency, rate or extent of potassium ion import across the plasma membrane.
Identifier: GO:1903287
Parent terms: is a negative regulation of potassium ion transmembrane transport; is a regulation of potassium ion import
Regulates: negatively regulates potassium ion import across plasma membrane
